Curated Gene Ontology annotations of one organism
Evidence codes: ISS sequence or structural similarity

host cell cytoplasm (cellular component, GO:0030430)
- P27959 (Genome polyprotein): located in, ISS

host cell endoplasmic reticulum membrane (cellular component, GO:0044167)
- P27959: located in, ISS

host cell lipid droplet (cellular component, GO:0044186)
- P27959: located in, ISS

host cell mitochondrial membrane (cellular component, GO:0044191)
- P27959: located in, ISS

host cell nucleus (cellular component, GO:0042025)
- P27959: located in, ISS

Organism: Hepatitis C virus HC-J2
